Organism: Homo sapiens
Source: Harmonizome dataset Rummagene Transcription Factor Associations 2026
Set type: transcription factor
Association: gene-transcription factor associations from automated text-mining of biomedical literature
Measurement: association by text-mining

Genes (34):
- ANKRD26 (ankyrin repeat domain 26)
- BAG2 (BAG cochaperone 2)
- CISD3 (CDGSH iron sulfur domain 3)
- CPSF3 (cleavage and polyadenylation specific factor 3)
- DHRS1 (dehydrogenase/reductase 1)
- DTX2 (deltex E3 ubiquitin ligase 2)
- E2F8 (E2F transcription factor 8)
- EPHB3 (EPH receptor B3)
- EXOSC3 (exosome component 3)
- GGCX (gamma-glutamyl carboxylase)
- GPD1L (glycerol-3-phosphate dehydrogenase 1 like)
- HNRNPA3 (heterogeneous nuclear ribonucleoprotein A3)
- HSD17B11 (hydroxysteroid 17-beta dehydrogenase 11)
- LRCH4 (leucine rich repeats and calponin homology domain containing 4)
- MID1IP1 (MID1 interacting protein 1)
- MPC1 (mitochondrial pyruvate carrier 1)
- MTAP (methylthioadenosine phosphorylase)
- MTARC2 (mitochondrial amidoxime reducing component 2)
- MTF1 (metal regulatory transcription factor 1)
- NEK7 (NIMA related kinase 7)
- NNT (nicotinamide nucleotide transhydrogenase)
- NUDT19 (nudix hydrolase 19)
- PLBD1 (phospholipase B domain containing 1)
- PLK1 (polo like kinase 1)
- PRKACA (protein kinase cAMP-activated catalytic subunit alpha)
- PTRH2 (peptidyl-tRNA hydrolase 2)
- SACK1H (scaffolding CK1 anchoring protein H)
- STK32C (serine/threonine kinase 32C)
- STK38L (serine/threonine kinase 38 like)
- SUDS3 (SIN3A corepressor complex component SDS3)
- UNC93B1 (unc-93B1 regulator of TLR signaling)
- WWTR1 (WW domain containing transcription regulator 1)
- ZNF518A (zinc finger protein 518A)
- ZNF622 (zinc finger protein 622)

Set: PMC10913870-pr3c00632_si_001.pdf-118-ZNF592_ZNF592
Study: PMC10913870
